Organism: Mus musculus
Source: miEAA, GO Annotations indirect mature

microRNAs (9):
mmu-miR-34b-5p, mmu-miR-344e-3p, mmu-miR-9-5p, mmu-miR-362-5p, mmu-miR-129-5p, mmu-miR-758-3p, mmu-miR-669n, mmu-miR-410-3p, mmu-miR-344d-3p

microRNA set: inositol phosphate phosphatase activity (GO:0052745)
